Phenotype: starvation resistance: decreased
Species: Nakaseomyces glabratus CBS 138
Database: Candida Genome Database phenotype annotations
Description: The level of resistance to starvation conditions.

Genes whose perturbation gives this phenotype (1):
- ATG1 (serine/threonine protein kinase ATG1): null, haploid, classical genetics, nitrogen starvation PMID:30761093
